GW552771X
Homo sapiens, Probes & Drugs

Targets (14):
- GAK (cyclin G associated kinase): inhibitor; biochemical pActivity 6.96
- CDK4 (cyclin dependent kinase 4): inhibitor; biochemical pActivity 5.75
- RIPK2 (receptor interacting serine/threonine kinase 2): inhibitor; biochemical pActivity 6.69
- ACVR1B (activin A receptor type 1B): inhibitor; biochemical pActivity 5.98
- MAP2K1 (mitogen-activated protein kinase kinase 1): inhibitor; biochemical pActivity 5.69
- NLK (nemo like kinase): inhibitor; biochemical pActivity 5.9
- BMPR1B (bone morphogenetic protein receptor type 1B): inhibitor; biochemical pActivity 6.34
- EPHA1 (EPH receptor A1): inhibitor; biochemical pActivity 6.45
- TGFBR2 (transforming growth factor beta receptor 2): inhibitor; biochemical pActivity 7.49
- ACVR1 (activin A receptor type 1): inhibitor; biochemical pActivity 5.91
- RIPK3 (receptor interacting serine/threonine kinase 3): inhibitor; biochemical pActivity 6.08
- ACVR2B (activin A receptor type 2B): inhibitor; biochemical pActivity 8.34
- BCR (BCR activator of RhoGEF and GTPase): inhibitor; biochemical pActivity 6.47
- CDC7 (cell division cycle 7): inhibitor; biochemical pActivity 5.77
